WP_MYD88_DISTINCT_INPUT_OUTPUT_PATHWAY
Homo sapiens, MSigDB 2026.2.Hs, WikiPathways

MYD88 distinct input output pathway

Exact source: WP3877

Members (18):
IL1A, IRAK1, JUN, MYD88, NFKB1, TIFA, TLR1, TLR10, TLR2, TLR4, TLR5, TLR6, TLR7, TLR8, TLR9, TRAF6, UBE2N, UBE2V1
